# catalase activity

Organism: Sus scrofa
Source: Gene Ontology annotations
Aspect: molecular function
Evidence codes: IBA biological aspect of ancestor; IEA electronic annotation

Catalysis of the reaction: 2 H2O2 = O2 + 2 H2O.

Genes annotated directly (1):
- CAT (catalase): enables, IEA; IBA

Identifier: GO:0004096
Synonyms: catalase reaction
Parent terms: is a peroxidase activity
